SLC37A4 (Homo sapiens): relations recorded in curated interaction databases

SLC37A4 interacts with ACP3 (BioGRID) [PMID 33961781]; ALOX12B (BioGRID) [PMID 33961781]; ARL3 (BioGRID) [PMID 35271311]; ASPH (BioGRID) [PMID 33961781]; ATP12A (BioGRID) [PMID 33961781]; BIK (IntAct/BioGRID) [PMID 32296183]; CALML3 (BioGRID) [PMID 33961781]; CALML5 (BioGRID) [PMID 33961781]; CBR1 (BioGRID) [PMID 33961781]; CLPP (BioGRID) [PMID 32628020]; CTSV (BioGRID) [PMID 33961781]; ENDOU (BioGRID) [PMID 33961781]; EVA1B (BioGRID) [PMID 33961781]; EVPL (BioGRID) [PMID 33961781]; GLP1R (BioGRID) [PMID 28597972]; GPR35 (IntAct/BioGRID) [PMID 28298427]; HMOX1 (BioGRID) [PMID 33961781]; HNF1A (BIND) [PMID 14988562]; HNF4A (BIND) [PMID 14988562]; IL36G (BioGRID) [PMID 33961781]; IVL (BioGRID) [PMID 33961781]; KLK10 (BioGRID) [PMID 33961781]; LCN2 (BioGRID) [PMID 33961781]; LGALS7 (BioGRID) [PMID 33961781]; LGALS7B (BioGRID) [PMID 33961781].
SLC37A4 interacts with LRRK2 (IntAct) [PMID 31046837]; PKP1 (BioGRID) [PMID 33961781]; PLA2G4D (BioGRID) [PMID 33961781]; PLEKHA4 (BioGRID) [PMID 31091453]; PMVK (BioGRID) [PMID 33961781]; POF1B (BioGRID) [PMID 33961781]; S100A7A (BioGRID) [PMID 33961781]; SDR9C7 (BioGRID) [PMID 33961781]; SERPINA3 (BioGRID) [PMID 33961781]; SERPINB2 (BioGRID) [PMID 33961781]; SERPINB3 (BioGRID) [PMID 33961781]; SERPINB4 (BioGRID) [PMID 33961781]; SERPINB7 (BioGRID) [PMID 33961781]; SHBG (BioGRID) [PMID 15862967]; TCTN3 (IntAct/BioGRID) [PMID 26638075]; TGM1 (BioGRID) [PMID 33961781]; TGOLN2 (BioGRID) [PMID 35696571]; TIMP1 (BioGRID) [PMID 33961781]; TRIM29 (BioGRID) [PMID 33961781]; TSPAN15 (BioGRID) [PMID 33961781]; TYMP (BioGRID) [PMID 33961781]; VTN (BioGRID) [PMID 33961781]; ZNRF2 (BioGRID) [PMID 35271311].